Gene set: PMC5543083-41467 2017 268 MOESM5 ESM.xlsx-Topological Properties Of nodes-Supplementary Data 4 Topological Properties Of The Nodes Present In E2F1 Interaction Map E2F1
Species: Homo sapiens
Database: Enrichr library Rummagene transcription factors
Study: PMC5543083
Set type: gene sets mined from supplementary tables of open-access papers
Resource: https://rummagene.com/

Genes (762):
UHRF1, EP300, ADCY8, ULBP2, COPS2, ITGA2B, FGFR4, RPL32, RPA2, IRS1, PFKFB2, CITED2, SLC9A1, ARNT, MYCN, PPP2CB, ITGA3, CREBBP, DHFR, COL15A1, COL4A1, COL11A1, CXCR3, BMP4, SUMO1,
ANGPT1, RACK1, CEBPE, COL12A1, PF4, SRF, GRK2, ADCY2, CCNC, LAMA1, DNMT3A, NANOG, SMAD4, FADD, CES1, FOS, NCOA6, VEGFB, MAPK14, COL4A6, ULBP1, COL5A3, HSP90AA1, TNFRSF10D, COL6A6,
ITGA2, WNT4, GLI2, ITGB4, CDC25C, PIK3R5, CDC25B, IL1B, ZBTB17, CTNNBIP1, ILK, ZNF451, MGA, FGFR2, PNRC2, PRRT2, NFKBIA, PTPA, CEBPD, BRAP, ULBP3, CHEK2, API5, ADCY4, PITX1,
CTSL, TRIM16L, ACTN4, VCL, FGF9, TRAF2, CASP7, COL25A1, L1CAM, EGF, CHUK, FASLG, PLCG1, RAET1L, GTF2H1, BPIFB1, IHH, JAK2, CEBPA, LIN52, FZR1, CSN2, SHC3, PLCG2, CCND1,
RBL1, RAD18, STAT1, COL24A1, MNT, TP53, SLC39A6, MAPK1, FOSL1, HDAC8, PTTG2, AR, ELF5, THBS1, COL6A2, KIF2C, VEGFA, FOXA1, CXCL2, RBPJ, YBX1, SKP1, SNIP1, POLE2, NFYC,
ATOH1, CXCL13, NCAPD2, COL6A3, PIK3C2B, BRD2, FSHR, RBM38, WNT5A, PPBP, CDC20, AKT2, RAET1G, SHC1, BAD, HSP90AA4P, TNFRSF10B, PTPN14, DUSP4, CXCR6, USP22, KLF6, GNAI1, ADCY5, MMP2,
AKT1, IGFBP6, PIK3R3, PRKACA, NRAS, RAD51, HMMR, SMARCD1, COL27A1, MCM3, PPP1R13B, DHH, RECQL4, DAXX, CCNH, FOXO1, ITGAV, HNRNPD, BUB1, CDK6, TRAF1, DVL1P1, YWHAG, CDC25A, IGFBP2,
CUL1, E2F7, DDX11, USP37, COMMD3-BMI1, PIK3CG, PELP1, PHF19, LIMA1, MAX, ATP5PF, ADCY7, GLI3, CCND3, TIGAR, TNFRSF10C, NPDC1, NCOR2, CCNA2, CXCL11, EGFR, EED, KLRC4-KLRK1, KPNA2, SKP2,
LAMTOR5, PARP9, NCOA3, MDM4, WNT7B, CXCL16, PBRM1, WNT2B, MCL1, ARID1A, MYB, GMNN, COL4A5, TRADD, PPARD, ADCY3, IL1R1, MCAM, DBF4, LHX2, PITX2, NCOA7, NRP1, SIAH1, ERCC1,
XRCC6, ACOT13, SNAI1, FBXO5, IGFBP1, EGLN3, COPS5, ITGA11, CDC6, AXIN2, ITGA6, TNFSF10, ITGB1, FGFR1, COL10A1, COL19A1, YWHAQ, UXT, MCM6, JAK1, COL11A2, MXD3, COL2A1, PERP, CDKN1A,
AURKA, SMARCA2, IGF1R, SNRPE, DVL2, SMARCB1, CASP6, ITGB5, PPP1CA, TOPBP1, THRA, GSK3B, CIP2A, THBS2, NANOGP8, DVL1, PRKAA2, DOK1, ESR1, COL28A1, SETD1A, WNT7A, CCNE1, PIAS2, FLT1,
PTK2, PPP2R1B, TNFSF11, E2F4, CXCL17, E2F2, COL22A1, COL5A2, PF4V1, ITGB6, TP63, GADD45A, KDR, ITGB7, RNF2, ESR2, PIK3C2A, TRIM63, LOXL2, PDGFRA, HRAS, NR4A1, POLR2A, PRKACB, RELA,
SP2, NEDD8, RBBP8, CXCL6, DUSP2, UNG, KDM2A, COL14A1, LGALS1, CDK2, RBL2, PAK1, HLTF, SRSF2, TP53INP1, EGR1, VEGFC, VTN, ITGA5, RING1, HSPA5, PAX8, SMAD2, YWHAH, RRM2B,
DDX11L8, TUBG1, SNAI2, LMNA, CCNE2, COL5A1, MAT2A, FOXO3, NSMCE3, UNC5D, SP3, SIN3B, BRAF, PRMT5, BCL2L11, QKI, COL9A2, TBP, COL6A5, PPP1CB, HEY1, CBX5, IGFBP5, CHD1L, NOTCH1,
PTTG1, PDGFRB, MICB, CES1P1, STAT5A, PPP2R1A, DNMT1, SMARCD2, MYBL2, SUV39H1, TOP2A, LEF1, ASH2L, MAPK8, BIRC5, COL16A1, PCNA, PPP2R2A, LIN37, VIM, TGFB1, TP73, STAT3, RBBP4, DTL,
TWIST1, SIN3A, YWHAB, LAMB1, EDN1, ANAPC5, GRB2, LOXL3, CDC20B, FZD1, ITCH, JUP, IRF3, PPARG, CXCL14, GADD45B, APAF1, JMY, E2F1, MTA3, CXCL10, GPBAR1, IRS2, PLAU, PAWR,
CXCR4, CXCL3, CER1, TWIST2, ITGA1, IGF2R, BAX, ARID4A, CASP9, TNFRSF21, MMP9, TRIM16, MAP3K5, CASP8, DHFR2, LTA, E2F3, HELLS, DDX5, MCM10, CCNB1, NPM1, SMAD7, MAPK3, SUFU,
CDK1, ATM, BID, EI24, COL4A3, CCNB2, PLK1, TNFRSF10A, CD44, KDM1A, TNFSF9, TGFBR1, KAT5, CDKN1C, NELL2, ATF3, FGFR3, UBB, IKBKB, PTGS2, E2F5, SRC, COL20A1, BRCA1, ISYNA1,
CBX3, COL9A3, ITGA10, NRIP1, ELF4, ZNF346, TNFRSF1A, EZR, MDM2, RARB, PFKFB1, COL4A4, POLA1, MAPK7, MYBL1, EDN2, MELK, DDB1, KMT2E, FN1, BCL2L2, CTNNB1, COL8A2, IGF2, AHR,
GLI1, APC, ECE1, SERPINB2, SERPINE1, MAP2K1, ARID3A, SNX19, RAD51AP1, TCF4, HRK, BTRC, NFYB, ROS1, CDK3, TERT, FGF2, TRRAP, ERBB2, EIF2AK2, IGFBP7, GSC, PMAIP1, ABCB1, PPP2R2B,
KLF10, DLL1, CFLAR, KCNH1, IPCEF1, CYCS, ITGB2, ZEB1, COL18A1, HMGA2, CDK4, SP1, LATS2, BAK1, SSR4, BIRC2, SHC2, HDAC1, CAV1, IGFBP3, NOS3, ACKR3, WNT3A, IGF1, ANK1,
NANOGP1, BNIP3, ARRB1, SHH, LIN9, ACTG1, YBX3, BTG3, SFN, CDK7, PDGFA, E2F6, KAT2B, TFDP3, CTSV, TGFBR2, JUN, ITGA7, TUBG2, TP53BP1, COL8A1, WNT11, CASZ1, NFKB1, JAG1,
KAT2A, BMI1, PLEC, CDKN2A, FOXC2, CYC1, AURKB, CXCR5, ADCY6, COL3A1, CDKN1B, SETDB1, SOS1, COL17A1, ADCY1, HMGA1, ABL1, REL, TEAD3, DDIT3, CDCA7, CCNA1, DVL3, VHL, BCL2A1,
PEBP4, ITGA9, PIM1, FAS, CDKN2B, CXCR1, COL23A1, NUSAP1, MAP2K2, GNA13, NR3C1, IL1A, PTPN1, PRMT2, ITGA8, STK36, BIRC8, CSNK1A1, MCM8, ATAD2, GJB2, YWHAE, COX4I1, ERCC3, WNT3,
GNA12, CDT1, NEDD1, HIF1A, COL26A1, KDM5B, COL9A1, JUND, CASP3, FOXM1, THRB, CHEK1, HIC1, DDX12P, MET, ITGB8, BBC3, CDC42, EGLN1, COL1A1, PIK3R1, TGFA, RPRM, IRS4, MCPH1,
CXCL12, BRD7, SMO, PDK4, SCAF11, RPL8, ANGPT2, PARP1, NPAT, SMARCA1, PTTG3P, ARID1B, PURA, PLCB3, DYRK1A, ORC5, PTCH1, ATR, LMNB1, TK1, BIRC3, WNT1, HGF, SNAPC1, MMP1,
CENPA, SUZ12, COL4A2, UBC, TNF, TP53BP2, RARA, TRIM28, SETD7, IRF9, ANAPC11, SIRT1, CD2AP, MAPKAPK2, YWHAZ, EXOSC8, ITGB3, PIK3C3, INSR, GAB2, SMARCA4, KMT2A, UHRF2, DDB2, MICA,
HDAC3, RBM25, PPP2R2D, PHB1, CDCA4, CDKN2C, PPP2R2C, CARM1, FLT4, AREG, HCFC1, SHC4, RB1, CDH1, TNFRSF1B, USF2, TSC2, WWOX, ARRB2, WNT2, NFYA, TFDP1, SMAD3, PIK3CB, DAPK2,
ITGA4, RAF1, NDN, CCNG1, PIK3CA, FGF1, RAD9A, GAB4, CREB1, CXCR2, CXCL1, PPP1CC, STMN1, GNA11, PDGFB, PPP2CA, SELE, KPNB1, NBN, ZEB2, KLRK1, COL13A1, E2F8, BOK, EDNRA,
SIVA1, CXCL9, RPS3, BIK, ADCY9, PIK3CD, COL6A1, XIAP, JAK3, HBEGF, KRAS, MCM7, EZH2, BCL2L1, ANAPC7, WNT10B, BRMS1, LIN54, COL1A2, IGFBP4, CXCL5, SERPINB5, LOXL1, SMARCD3, S100A4,
BCL2, RAET1E, ARHGEF11, HDAC2, MAP3K14, NR2F2, PA2G4, PTEN, PIK3R2, FHIT, COL7A1, FGFBP1
